Set: Keratoconjunctivitis
Species: Homo sapiens
Database: Harmonizome dataset DisGeNET Gene-Disease Associations
Link: https://www.disgenet.org/browser/0/1/0/C0022573
Set type: disease
Association: gene-disease associations curated from genetic association studies
Measurement: genetic association by data aggregation from genome-wide association and other genetic association studies

Genes (15):
BTD, PLD3, HLCS, IFNG, MS4A2, IFNB1, ABCC6, FOXC1, UROS, ACTB, THBS1, PHF11, GATA1, PAK3, PLG
